HS819T
Homo sapiens, Harmonizome dataset CCLE Cell Line Gene Mutation Profiles

disease: chondrosarcoma (Cell Line Ontology, CLO_0004135)

Set type: cell line
Association: gene-cell line associations by mutation of gene in cell line
Measurement: gene mutation by hybrid capture sequencing

Genes (69):
- VEGFC (vascular endothelial growth factor C)
- MSN (moesin)
- DDR2 (discoidin domain receptor tyrosine kinase 2)
- TGS1 (trimethylguanosine synthase 1)
- TEC (tec protein tyrosine kinase)
- HSP90AA1 (heat shock protein 90 alpha family class A member 1)
- NFIA (nuclear factor I A)
- CXCL12 (C-X-C motif chemokine ligand 12)
- FGFR3 (fibroblast growth factor receptor 3)
- CEP43 (centrosomal protein 43)
- MAF (MAF bZIP transcription factor)
- HDLBP (high density lipoprotein binding protein)
- NACA (nascent polypeptide associated complex subunit alpha)
- EDN1 (endothelin 1)
- PDE4DIP (phosphodiesterase 4D interacting protein)
- NCAM1 (neural cell adhesion molecule 1)
- CTSV (cathepsin V)
- NEK3 (NIMA related kinase 3)
- CTBP2 (C-terminal binding protein 2)
- PAX5 (paired box 5)
- IKZF3 (IKAROS family zinc finger 3)
- PGR (progesterone receptor)
- PKHD1 (PKHD1 ciliary IPT domain containing fibrocystin/polyductin)
- ADAM17 (ADAM metallopeptidase domain 17)
- BCL9 (BCL9 transcription coactivator)
- PIK3C2G (phosphatidylinositol-4-phosphate 3-kinase catalytic subunit type 2 gamma)
- STK31 (serine/threonine kinase 31)
- PCM1 (pericentriolar material 1)
- PRKDC (protein kinase, DNA-activated, catalytic subunit)
- AURKC (aurora kinase C)
- EPHB6 (EPH receptor B6)
- CLTCL1 (clathrin heavy chain like 1)
- MAP3K1 (mitogen-activated protein kinase kinase kinase 1)
- PTK6 (protein tyrosine kinase 6)
- ABCC3 (ATP binding cassette subfamily C member 3)
- MAP3K14 (mitogen-activated protein kinase kinase kinase 14)
- FN1 (fibronectin 1)
- GUCY2C (guanylate cyclase 2C)
- MECOM (MDS1 and EVI1 complex locus)
- GRIA3 (glutamate ionotropic receptor AMPA type subunit 3)
- NR1H2 (nuclear receptor subfamily 1 group H member 2)
- TTBK1 (tau tubulin kinase 1)
- PATZ1 (POZ/BTB and AT hook containing zinc finger 1)
- LAMP1 (lysosome associated membrane protein 1)
- AKAP12 (A-kinase anchoring protein 12)
- TTN (titin)
- ILK (integrin linked kinase)
- PTPRT (protein tyrosine phosphatase receptor type T)
- ADAM28 (ADAM metallopeptidase domain 28)
- FLI1 (Fli-1 proto-oncogene, ETS transcription factor)
- KLK7 (kallikrein related peptidase 7)
- ADGRG4 (adhesion G protein-coupled receptor G4)
- ANAPC5 (anaphase promoting complex subunit 5)
- BRD2 (bromodomain containing 2)
- MAP3K13 (mitogen-activated protein kinase kinase kinase 13)
- CHD8 (chromodomain helicase DNA binding protein 8)
- KIT (KIT proto-oncogene, receptor tyrosine kinase)
- LRP6 (LDL receptor related protein 6)
- ALPK2 (alpha kinase 2)
- RECQL4 (RecQ like helicase 4)
- ADAMTS19 (ADAM metallopeptidase with thrombospondin type 1 motif 19)
- ITPR2 (inositol 1,4,5-trisphosphate receptor type 2)
- MYLK (myosin light chain kinase)
- ETV1 (ETS variant transcription factor 1)
- PAX3 (paired box 3)
- HIF1A (hypoxia inducible factor 1 subunit alpha)
- EPHA6 (EPH receptor A6)
- TGFB2 (transforming growth factor beta 2)
- EP300 (EP300 lysine acetyltransferase)
